blastocoelic cavity
Mus musculus, Alliance of Genome Resources curated wild-type expression

Identifier: EMAPA:16044
Parent terms: is a extraembryonic cavity; part of blastocyst
Aspect: anatomical structure

Genes expressed here (2):
- Abcf1 (ATP-binding cassette, sub-family F member 1): (TS05, knock-in reporter) PMID:28542262
- Nr5a2 (nuclear receptor subfamily 5, group A, member 2): (TS05, immunohistochemistry) PMID:15831456
